Organism: Rattus norvegicus
Source: Gene Ontology annotations
Aspect: cellular component
Further genes annotated only to more specific terms: 1212
Evidence codes: IDA direct assay; IEA electronic annotation; ISO sequence orthology; ISS sequence or structural similarity

Genes annotated directly (12):
- Afdn (afadin, adherens junction formation factor): located in, IDA PMID:18181141
- Cacng3 (calcium voltage-gated channel auxiliary subunit gamma 3): located in, ISS; IEA; ISO
- Hcn1 (hyperpolarization-activated cyclic nucleotide-gated potassium channel 1): located in, IDA PMID:23324324
- Hcn2 (hyperpolarization activated cyclic nucleotide gated potassium and sodium channel 2): located in, IDA PMID:23324324
- Kcnmb1 (potassium calcium-activated channel subfamily M regulatory beta subunit 1): located in, IDA PMID:20443052
- Kcnq3 (potassium voltage-gated channel subfamily Q member 3): located in, IDA PMID:24333508
- Map1b (microtubule-associated protein 1B): located in, IDA (part of neocortex; part of CA4 field of hippocampus; part of Ammon's horn; part of hippocampal pyramidal neuron) PMID:10640627
- Nsg1 (neuronal vesicle trafficking associated 1): located in, IDA PMID:12070131
- Rab5a (RAB5A, member RAS oncogene family): located in, IDA (part of hippocampal neuron) PMID:8043272; ISO
- Rab5al1 (Rab5a, member RAS oncogene family-like 1): located in, IDA (part of hippocampal neuron) PMID:8043272; ISO
- Slc4a10 (solute carrier family 4 member 10): located in, ISS; IEA; ISO
- Tiam1 (TIAM Rac1 associated GEF 1): located in, IDA PMID:23300879

Genes annotated directly: located in, IEA; ISO (5):
Cacng2, Cacng4, Grid2, Syt4, Tmem108

Genes annotated directly: located in, ISO (7):
- Gria1 (glutamate ionotropic receptor AMPA type subunit 1)
- Gria2 (glutamate ionotropic receptor AMPA type subunit 2)
- Jam2 (junctional adhesion molecule 2)
- Ldlr (low density lipoprotein receptor)
- Mapt (microtubule-associated protein tau)
- Snap25 (synaptosome associated protein 25)
- Stx4 (syntaxin 4)

Genes annotated directly: located in, IEA (7):
Cacna1a Cacna1b Cacna1c Cacna1d Cacna1e Cacna1f Cacna1s

GO term: somatodendritic compartment
The region of a neuron that includes the cell body (cell soma) and dendrite(s), but excludes the axon.
Identifier: GO:0036477
Parent terms: is a cellular anatomical structure
Child terms with annotated genes: neuronal cell body (853); dendritic tree (866)
